# PD169671

Organism: Homo sapiens
Source: Probes & Drugs

Targets (16):
- HTT (huntingtin): biochemical pActivity 4.6
- HSF1 (heat shock transcription factor 1): cellular pActivity 5.09
- SMN1 (survival of motor neuron 1, telomeric): biochemical pActivity 4.45
- RPL19A: biochemical pActivity 4.49
- LMNA (lamin A/C): biochemical pActivity 4.45
- NPSR1 (neuropeptide S receptor 1): biochemical pActivity 4.6
- EGFR (epidermal growth factor receptor): cellular pActivity 5.1
- SYK (spleen associated tyrosine kinase): biochemical pActivity 4.12
- VCP (valosin containing protein): covalent; biochemical pActivity 4.89; cellular pActivity 5.17
- FFP: biochemical pActivity 4.6
- MAPK1 (mitogen-activated protein kinase 1): biochemical pActivity 4.5
- TGR: biochemical pActivity 4.45
- MAPT (microtubule associated protein tau): biochemical pActivity 4.8
- RORC (RAR related orphan receptor C): biochemical pActivity 5.42
- FBXO3 (F-box protein 3): biochemical pActivity 5.2
- ALDH1A1 (aldehyde dehydrogenase 1 family member A1): biochemical pActivity 4.4
